Organism: Macaca mulatta
Source: Gene Ontology annotations
Aspect: molecular function
Evidence codes: IBA biological aspect of ancestor

Genes annotated directly (1):
- MSH3 (mutS homolog 3): contributes to, IBA

Further genes annotated to more specific terms (4):
MSH2 MSH6 PCNA PMS2

GO term: DNA insertion or deletion binding
Binding to a double-stranded DNA region containing an insertion or a deletion.
Identifier: GO:0032135
Synonyms: insertion binding
Parent terms: is a mismatched DNA binding
Child terms with annotated genes: single base insertion or deletion binding (4); dinucleotide insertion or deletion binding (3)
